Organism: Homo sapiens
Source: TransmiR v3, literature

Activated microRNAs (2):
- hsa-mir-196b: feedback loop; PMID 24334453
- hsa-mir-21: feedback loop; PMID 24334453

Transcription factor: HOXA9 (homeobox A9)
